norepinephrine uptake (GO:0051620)
Homo sapiens, miEAA, GO Annotations indirect mature

microRNAs (64):
hsa-miR-124-3p, hsa-miR-1272, hsa-miR-1273h-5p, hsa-miR-130b-5p, hsa-miR-1321, hsa-miR-1322, hsa-miR-147a, hsa-miR-148b-3p, hsa-miR-149-3p, hsa-miR-1827, hsa-miR-23a-5p, hsa-miR-23b-5p, hsa-miR-24-3p, hsa-miR-30b-3p, hsa-miR-30c-1-3p, hsa-miR-30c-2-3p, hsa-miR-3122, hsa-miR-335-5p, hsa-miR-3689a-3p, hsa-miR-3689b-3p, hsa-miR-3689c, hsa-miR-383-3p, hsa-miR-3913-5p, hsa-miR-3929, hsa-miR-3940-5p,
hsa-miR-4291, hsa-miR-4330, hsa-miR-4445-3p, hsa-miR-4478, hsa-miR-4494, hsa-miR-4507, hsa-miR-450a-1-3p, hsa-miR-452-3p, hsa-miR-4639-3p, hsa-miR-4649-3p, hsa-miR-4722-5p, hsa-miR-4728-5p, hsa-miR-4739, hsa-miR-4753-3p, hsa-miR-4756-5p, hsa-miR-4768-3p, hsa-miR-499b-5p, hsa-miR-515-5p, hsa-miR-519d-5p, hsa-miR-519e-5p, hsa-miR-545-3p, hsa-miR-548al, hsa-miR-5695, hsa-miR-6513-5p, hsa-miR-665,
hsa-miR-6779-5p, hsa-miR-6780a-5p, hsa-miR-6785-5p, hsa-miR-6788-5p, hsa-miR-6799-5p, hsa-miR-6808-5p, hsa-miR-6839-3p, hsa-miR-6883-5p, hsa-miR-6893-5p, hsa-miR-7106-5p, hsa-miR-7160-5p, hsa-miR-887-5p, hsa-miR-9-5p, hsa-miR-940
